Organism: Homo sapiens
Source: MSigDB 2026.2.Hs, Human Phenotype Ontology

Members (20):
- CYP7B1 (cytochrome P450 family 7 subfamily B member 1)
- DAB1 (DAB adaptor protein 1)
- GBA2 (glucosylceramidase beta 2)
- GRM1 (glutamate metabotropic receptor 1)
- ITPR1 (inositol 1,4,5-trisphosphate receptor type 1)
- JAM2 (junctional adhesion molecule 2)
- KCNC3 (potassium voltage-gated channel subfamily C member 3)
- MYORG (myogenesis regulating glycosidase)
- NAA60 (N-alpha-acetyltransferase 60, NatF catalytic subunit)
- NF1 (neurofibromin 1)
- PDGFB (platelet derived growth factor subunit B)
- PDGFRB (platelet derived growth factor receptor beta)
- POLG (DNA polymerase gamma, catalytic subunit)
- PPP2R2B (protein phosphatase 2 regulatory subunit Bbeta)
- RNASEH1 (ribonuclease H1)
- RRM2B (ribonucleotide reductase regulatory TP53 inducible subunit M2B)
- SLC20A2 (solute carrier family 20 member 2)
- WASHC5 (WASH complex subunit 5)
- XPR1 (xenotropic and polytropic retrovirus receptor 1)
- ZFHX3 (zinc finger homeobox 3)

Gene list: HP_LIMB_DYSMETRIA
Limb dysmetria. A type of dysmetria involving the limbs. [https://orcid.org/0000-0002-0736-9199]
Exact source: HP:0002406
